Organism: Homo sapiens
Source: Harmonizome dataset GeneRIF Biological Term Annotations
Set type: biological term
Association: gene-biological term associations from literature-supported statements describing functions of genes
Measurement: association by literature curation

Genes (50):
- AKT1 (AKT serine/threonine kinase 1)
- ALK (ALK receptor tyrosine kinase)
- BLNK (B cell linker)
- CDH1 (cadherin 1)
- CSF1R (colony stimulating factor 1 receptor)
- DUSP23 (dual specificity phosphatase 23)
- EFNA1 (ephrin A1)
- EGFR (epidermal growth factor receptor)
- EPHA2 (EPH receptor A2)
- ERBB2 (erb-b2 receptor tyrosine kinase 2)
- FBN1 (fibrillin 1)
- FES (FES proto-oncogene, tyrosine kinase)
- FLT3 (fms related receptor tyrosine kinase 3)
- IGF1 (insulin like growth factor 1)
- IL34 (interleukin 34)
- IRS1 (insulin receptor substrate 1)
- ITGA2B (integrin subunit alpha 2b)
- ITGAV (integrin subunit alpha V)
- ITGB3 (integrin subunit beta 3)
- KDR (kinase insert domain receptor)
- MAPK1 (mitogen-activated protein kinase 1)
- MAPK3 (mitogen-activated protein kinase 3)
- MET (MET proto-oncogene, receptor tyrosine kinase)
- NPM1 (nucleophosmin 1)
- PAK2 (p21 (RAC1) activated kinase 2)
- PLAU (plasminogen activator, urokinase)
- PPP1CA (protein phosphatase 1 catalytic subunit alpha)
- PTK6 (protein tyrosine kinase 6)
- PTPN1 (protein tyrosine phosphatase non-receptor type 1)
- PTPN11 (protein tyrosine phosphatase non-receptor type 11)
- PTPN22 (protein tyrosine phosphatase non-receptor type 22)
- PTPN6 (protein tyrosine phosphatase non-receptor type 6)
- PTPRB (protein tyrosine phosphatase receptor type B)
- PTPRC (protein tyrosine phosphatase receptor type C)
- PTPRD (protein tyrosine phosphatase receptor type D)
- PTPRE (protein tyrosine phosphatase receptor type E)
- PTPRF (protein tyrosine phosphatase receptor type F)
- PTPRG (protein tyrosine phosphatase receptor type G)
- PTPRK (protein tyrosine phosphatase receptor type K)
- PTPRS (protein tyrosine phosphatase receptor type S)
- PTPRZ1 (protein tyrosine phosphatase receptor type Z1)
- SHC1 (SHC adaptor protein 1)
- SIGLEC7 (sialic acid binding Ig like lectin 7)
- SIRPA (signal regulatory protein alpha)
- SPRY2 (sprouty RTK signaling antagonist 2)
- SRC (SRC proto-oncogene, non-receptor tyrosine kinase)
- STAT3 (signal transducer and activator of transcription 3)
- TNS1 (tensin 1)
- WAS (WASP actin nucleation promoting factor)
- WASL (WASP like actin nucleation promoting factor)

Set: proteintyrosine
